Organism: Xenopus laevis
Source: Alliance of Genome Resources disease annotations
Evidence codes: IEA electronic annotation

Associated genes (2):
- ptch1.L (patched 1 L homeolog): implicated via orthology, IEA based on PTCH1 (Hsa)
- ptch1.S (patched 1 S homeolog): implicated via orthology, IEA based on PTCH1 (Hsa)

Disease: basaloid squamous cell carcinoma
A squamous cell carcinoma that has a solid, closely packed growth of cells with hyperchromatic nuclei, scant cytoplasm, small cystic spaces, and foci of necrosis. It has overlying squamous dysplasia, rare foci of overt keratinization, and/or coexistent keratinizing squamous cell carcinoma.
Identifier: DOID:5522
Synonyms: Basaloid carcinoma
Parent terms: is a squamous cell carcinoma; is a basal cell carcinoma
